# CREB3 (cAMP responsive element binding protein 3)

Organism: Homo sapiens
Source: ChEA3 tissue library, adipose
Content: genes co-expressed with the factor in samples of this tissue

Co-expressed genes (300):
MRPL17, TMEM147, CHCHD6, GET3, TMED1, ARFIP2, ADPRS, NTMT1, AVEN, GTF3C6, STRA13, EXOSC5, BUD31, RFXANK, AP1S1, SELENOS, ZNRD2, GALE, TMEM203, TEX264, MRTO4, CCDC167, FARSA, STOML2, ALKBH2,
PRDX5, PPIB, PPP4C, SWI5, ZNF576, PGLS, GSTP1, UBE2M, SNX17, HSPBP1, UBE2F, SNRPD2, IFRD2, CLTB, SEC13, LCMT1, MRPL14, TMEM223, YIF1A, ST3GAL4, EIPR1, PSMB5, PRMT1, KEAP1, SLC25A3,
PSMC4, RPL26L1, UQCRC1, TSEN34, IMP4, NAA10, AP2S1, DPCD, GMPPA, TSPAN17, UXT, PES1, ADCK2, FDX2, SAE1, PEX11G, UQCC4, CLPP, NTHL1, ASL, SDF2L1, NAT9, MUL1, VDAC1, TXNDC17,
POP7, TARBP2, COPE, SCYL1, HTRA2, PTGES2, PUSL1, NME1, C19orf53, SCAMP3, RRP36, GEMIN7, CYB561D2, TAF12, EIF3I, YRDC, JOSD2, NAXE, NHP2, URM1, HCCS, SPAG7, TXNL4A, PCGF1, JMJD4,
LAMTOR2, FIBP, PPP1R3F, LENG1, LRRC23, ETHE1, DDX41, TRAPPC2L, AP2M1, LSM4, LRPAP1, CHID1, ATOX1, CUTA, HYAL3, TMEM161A, TACO1, TFPT, RABAC1, ERAL1, C1orf50, GALK1, SEC61B, PRELID1, ACTR1A,
DYRK4, MRPL18, B4GALT7, DPP3, TMEM208, STIP1, EIF6, BLOC1S4, SSR4, MRPL37, PSMB7, YJU2, PDRG1, MRPL53, ZMYND19, SURF2, CCT3, ROGDI, PPP2R1A, COX7A2, CHCHD2, UBL7, MRPL47, COA4, YIF1B,
MON1A, MAD1L1, RABEPK, MAD2L1BP, ELOB, COMMD5, DCTN2, NSMCE1, ELP6, DGCR6L, FKBPL, POP5, PRDX4, TRAF7, WDR83, CUEDC2, DRAP1, TIMM13, MIEN1, ARMC6, TIMM22, ATAD3A, TSG101, MLST8, STYXL1,
MRPL11, JTB, DIABLO, PUF60, DDRGK1, TUFM, CCDC102A, PYCR2, SLX9, RPP25L, PTPMT1, C1orf122, HEXIM2, PHPT1, KRT10-AS1, ANAPC11, CCT4, BOLA2B, DCPS, CCDC51, MORN2, MYDGF, PPP1R14B, SDF2, PRPF4,
MRPL28, SUGCT, KRABD1, VPS25, HRAS, ATP5MF-PTCD1, RHOC, CCDC22, CIAO2B, GSS, EXOSC4, THOC6, FAM162A, GCAT, DPM2, NDUFA13, B3GALT6, PSME3, FBXW9, SNU13, MRM3, CLTA, GTF2F1, KPTN, TMEM177,
PSMG3, REXO2, TMEM141, MRPS12, APEH, TOMM5, KCTD5, CCDC71, STK32C, MRPL15, NDUFB11, RNF113A, HYLS1, WDR25, YARS1, SNX12, NUDT16L1, GFUS, STX10, DPH5, MRM1, TMEM54, SPSB2, MPHOSPH6, UQCR10,
ST6GALNAC4, CHCHD1, CDK4, SLC61A1, THOP1, SLC35H1, DAD1, NXT1, NT5M, C11orf68, ERGIC3, SH3BP5L, ESS2, TMEM115, BCL2L12, PPAN, SNRPC, TFB2M, S100A16, SIL1, RP11-73M18.2, DOLK, AC004967.7, RUVBL2, ERI3,
DNTTIP1, ECSIT, SMUG1, ATP5MC1, SLC35B2, ZNF777, KATNB1, WDR46, MRPS24, RAB5IF, PSMA5, ATP6V0B, DDOST, ZNF622, IFI27L2, DEAF1, NDUFS5, IFT46, TBL2, TBCB, VKORC1, PGAM1, TIMM17B, PACSIN3, DPH2
